microRNA set: GO0003334 keratinocyte development
Species: Mus musculus
Database: miEAA, miRWalk GO mature

microRNAs (7):
- mmu-miR-15a-5p
- mmu-miR-7b-5p
- mmu-miR-133a-3p
- mmu-miR-1a-3p
- mmu-miR-301b-3p
- mmu-miR-124-3p
- mmu-miR-340-5p
